# protein o-linked fucosylation

Organism: Homo sapiens
Source: Harmonizome dataset GO Biological Process Annotations
Set type: biological process
Association: gene-biological process associations from curated gene annotations
Measurement: association by literature curation

The process of transferring a fucosyl group to a serine or threonine residues in a protein acceptor molecule, to form an O-linked protein-sugar linkage. (Gene Ontology, GO_0036066)

Genes (12):
ADAMTS13 ADAMTS5 ADAMTS7 ADAMTSL1 ADAMTSL4 B3GLCT CFP POFUT1 POFUT2 SLC35H1 SPON1 THBS1

Link: http://amigo.geneontology.org/amigo/term/GO:0036066
